Organism: Mus musculus
Source: Alliance of Genome Resources curated wild-type expression
Aspect: anatomical structure

Genes expressed here (10):
- Caly (calcyon neuron-specific vesicular protein): (TS23, RNA in situ) PMID:21267068
- Cenps (centromere protein S): (TS23, RNA in situ) PMID:21267068
- Cthrc1 (collagen triple helix repeat containing 1): (TS23, RNA in situ) PMID:21267068
- Fgfrl1 (fibroblast growth factor receptor-like 1): (TS23, RNA in situ) PMID:21267068
- Loxl3 (lysyl oxidase-like 3): (TS23, RNA in situ) PMID:21267068
- Mn1 (Mn1 proto-oncogene, transcriptional regulator): (TS23, RNA in situ) PMID:21267068
- Slc38a6 (solute carrier family 38, member 6): (TS23, RNA in situ) PMID:21267068
- Tcam1 (testicular cell adhesion molecule 1): (TS23, RNA in situ) PMID:21267068
- Tmem50b (transmembrane protein 50B): (TS23, RNA in situ) PMID:21267068
- Tut7 (terminal uridylyl transferase 7): (TS23, RNA in situ) PMID:21267068

Structure: forelimb digit 3 metacarpal
Identifier: EMAPA:19116
Parent terms: is a metacarpal bone; part of forelimb digit 3
